# Chronicin foam

Organism: Homo sapiens
Source: DSigDB
Evidence: text mining of abstracts

Genes named with it (1):
- GCK (glucokinase): PMID 22024423, 24520666, 21294445, 21294445, 23983600, 23983600
